Organism: Sus scrofa
Source: Gene Ontology annotations
Aspect: molecular function
Evidence codes: IEA electronic annotation

Genes annotated directly (4):
- LRRC8A (leucine rich repeat containing 8 VRAC subunit A): contributes to, IEA
- PANX1 (pannexin 1): enables, IEA
- SLC1A1 (solute carrier family 1 member 1): enables, IEA
- SLC26A7 (solute carrier family 26 member 7): enables, IEA

Further genes annotated to more specific terms (71):
GABRP, GABRR3, SLC26A9, OCA2, LRRC8C, TMC4, VDAC3, LOC110255845, GABRA5, GABRB2, ANO5, LOC100152536, GLRA2, LOC100512780, ANO8, SLC1A4, P2RX5, CLCA1, BEST2, LOC100518860, GLRA1, TTYH1, CLCN3, GABRA3, A0A8W4FDY7,
CLCA4, CLIC4, BSND, SLC26A11, BEST4, CLIC3, CLCNK, GPHRA, CLIC2, CLCN2, GABRR2, CLCN1, LRRC8E, CLCA2, LOC106505329, BEST1, CFTR, CLCN5, GABRB3, GABRQ, LRRC8B, CLIC6, GABRB1, VWF, TTYH2,
GABRG2, SLC26A8, SLC17A3, GABRR1, BEST3, LOC100525376, CLCN4, LRRC8D, ANO10, CLCN6, TTYH3, VDAC2, CLCN7, GLRA3, A0A8W4FG15, GABRE, GABRA1, VDAC1, LOC102167784, GLRB, CLCC1

GO term: monoatomic anion channel activity
Enables the energy-independent facilitated diffusion of a monoatomic anion through a transmembrane aqueous pore or channel.
Identifier: GO:0005253
Parent terms: is a monoatomic ion channel activity; is a monoatomic anion transmembrane transporter activity
Child terms with annotated genes: volume-sensitive anion channel activity (9); chloride channel activity (60); voltage-gated monoatomic anion channel activity (14); ligand-gated monoatomic anion channel activity (38)
